Disease: distal arthrogryposis type 1A
Species: Rattus norvegicus
Database: Alliance of Genome Resources disease annotations
Description: A distal arthrogryposis type 1 that has material basis in heterozygous mutation in the TPM2 gene on chromosome 9p13.3.
Identifier: DOID:0111597
Synonyms: DA1A
Parent terms: is a autosomal dominant disease; is a distal arthrogryposis type 1
Evidence codes: IEA electronic annotation

Associated genes (2):
- Tpm2 (tropomyosin 2): implicated via orthology, IEA based on TPM2 (Hsa)
- Myl11 (myosin light chain 11): implicated via orthology, IEA based on mylpfa (Dre)
